Relations of Homo sapiens H4C13 in curated interaction databases, through Pathway Commons (part 3 of 3)

H4C13 interacts with RIN3 (IntAct/BioGRID) [PMID 32552912]; RING1 (BioGRID) [PMID 30804502]; RIOK1 (BIND/BioGRID) [PMID 15688035, 21081503]; RMI1 (BioGRID) [PMID 30804502]; RMI2 (BioGRID) [PMID 30804502]; RNF113A (BioGRID) [PMID 35819319]; RNF123 (BioGRID) [PMID 29676528]; RNF168 (BioGRID) [PMID 30804502]; RNF169 (BioGRID) [PMID 30804502]; RNF2 (BioGRID) [PMID 21596310, 24457600, 30804502]; RNF20 (BioGRID) [PMID 21443952, 30804502]; RNF208 (BioGRID) [PMID 31862882]; RNF4 (BioGRID) [PMID 29180619, 32521226]; RNF40 (BioGRID) [PMID 30804502]; RNF8 (BioGRID) [PMID 35831895]; RNGTT (BIND) [PMID 15688035]; RNLS (IntAct) [PMID 30456273]; RNPS1 (BioGRID) [PMID 30804502]; RO60 (BioGRID) [PMID 22863883]; RPA1 (BioGRID) [PMID 27248496, 30804502]; RPA2 (BioGRID) [PMID 27248496, 30804502]; RPA3 (BioGRID) [PMID 27248496, 30804502]; RPL10 (BioGRID) [PMID 30804502]; RPL10A (BioGRID) [PMID 30804502]; RPL11 (BioGRID) [PMID 30804502].
H4C13 interacts with RPL12 (BioGRID) [PMID 30804502]; RPL13 (BioGRID) [PMID 30804502]; RPL13A (BioGRID) [PMID 30804502]; RPL14 (BioGRID) [PMID 30804502]; RPL15 (BioGRID) [PMID 30804502]; RPL17 (BioGRID) [PMID 30804502]; RPL18 (BioGRID) [PMID 30804502]; RPL18A (BioGRID) [PMID 30804502]; RPL19 (BioGRID) [PMID 30804502]; RPL21 (BioGRID) [PMID 30804502]; RPL22 (BioGRID) [PMID 30804502]; RPL23 (BioGRID) [PMID 30804502]; RPL23A (BIND/BioGRID) [PMID 15688037, 30804502]; RPL24 (BioGRID) [PMID 22863883, 30804502]; RPL26 (BioGRID) [PMID 30804502]; RPL27 (BioGRID) [PMID 30804502]; RPL27A (BioGRID) [PMID 30804502]; RPL28 (BioGRID) [PMID 30804502]; RPL29 (BioGRID) [PMID 30804502]; RPL3 (BioGRID) [PMID 30804502]; RPL31 (BioGRID) [PMID 30804502]; RPL32 (BioGRID) [PMID 30804502]; RPL34 (BioGRID) [PMID 30804502]; RPL35 (BioGRID) [PMID 30804502]; RPL35A (BioGRID) [PMID 30804502].
H4C13 interacts with RPL36 (BioGRID) [PMID 30804502]; RPL36A (BioGRID) [PMID 30804502]; RPL38 (BioGRID) [PMID 30804502]; RPL39 (BIND) [PMID 15688035]; RPL4 (BioGRID) [PMID 30804502]; RPL5 (BioGRID) [PMID 30804502]; RPL6 (BioGRID) [PMID 30598506, 30804502]; RPL7 (BioGRID) [PMID 30804502]; RPL7A (BioGRID) [PMID 30804502]; RPL7L1 (BioGRID) [PMID 30804502]; RPL8 (BioGRID) [PMID 30804502]; RPLP1 (BioGRID) [PMID 30804502]; RPLP2 (BioGRID) [PMID 30804502]; RPN1 (BioGRID) [PMID 30804502]; RPN2 (BioGRID) [PMID 30804502, 34079125]; RPP38 (BioGRID) [PMID 30804502]; RPRD1B (BioGRID) [PMID 27248496, 30804502]; RPRD2 (BioGRID) [PMID 30804502]; RPS10 (BioGRID) [PMID 30804502]; RPS11 (BioGRID) [PMID 30804502]; RPS12 (BioGRID) [PMID 30804502]; RPS13 (BioGRID) [PMID 30804502]; RPS14 (BioGRID) [PMID 30804502]; RPS15 (BioGRID) [PMID 33961781]; RPS16 (DIP) [PMID 26751069].
H4C13 interacts with RPS17 (BioGRID) [PMID 30804502]; RPS18 (BioGRID) [PMID 30804502]; RPS19 (BioGRID) [PMID 30804502]; RPS2 (BioGRID) [PMID 30804502]; RPS20 (BioGRID) [PMID 30804502]; RPS23 (BioGRID) [PMID 30804502]; RPS25 (BioGRID) [PMID 30804502]; RPS27A (IntAct/BioGRID) [PMID 24502978, 30021884, 30804502]; RPS28 (BioGRID) [PMID 30804502]; RPS3A (IntAct/BioGRID) [PMID 30021884, 30804502]; RPS4X (BioGRID) [PMID 30804502]; RPS5 (BioGRID) [PMID 30804502]; RPS6 (BioGRID) [PMID 30804502]; RPS6KA3 (IntAct/BioGRID) [PMID 31980649]; RPS6KA5 (BioGRID) [PMID 15010469]; RPS7 (BioGRID) [PMID 30804502]; RPS8 (BioGRID) [PMID 30804502]; RRBP1 (BioGRID) [PMID 27248496, 30804502]; RREB1 (BioGRID) [PMID 30804502]; RRM2B (BIND) [PMID 15765097]; RRP1 (BioGRID) [PMID 27248496, 30804502]; RRP12 (BioGRID) [PMID 27248496, 30804502]; RRP15 (BioGRID) [PMID 30804502]; RRP1B (IntAct/BioGRID) [PMID 19710015, 30804502]; RRP7A (BioGRID) [PMID 30804502].
H4C13 interacts with RRP8 (BioGRID) [PMID 30804502]; RRP9 (BioGRID) [PMID 30804502]; RSF1 (BioGRID) [PMID 28855339, 35831314]; RSL1D1 (BioGRID) [PMID 30804502]; RSL24D1 (BioGRID) [PMID 30804502]; RSRC1 (BioGRID) [PMID 30804502]; RTCB (BioGRID) [PMID 27248496, 30804502]; RTN1 (BioGRID) [PMID 33961781]; RTRAF (BioGRID) [PMID 27248496]; RUFY1 (BioGRID) [PMID 36282215]; RUNX1 (BioGRID) [PMID 30804502]; RUVBL1 (IntAct/BioGRID) [PMID 24463511, 29643506, 30804502]; RUVBL2 (IntAct/BioGRID) [PMID 24463511, 29643506, 30804502, 35271311]; RYBP (BioGRID) [PMID 30804502]; SAFB (BioGRID) [PMID 30804502]; SAFB2 (BioGRID) [PMID 30804502]; SAMD1 (BioGRID) [PMID 30804502]; SAMD4A (BioGRID) [PMID 30804502]; SAP130 (BioGRID) [PMID 30804502]; SAP18 (BioGRID) [PMID 30804502]; SAP30 (BioGRID) [PMID 30804502]; SAP30BP (BioGRID) [PMID 30804502]; SAP30L (BioGRID) [PMID 30804502]; SAR1A (BioGRID) [PMID 35844135]; SART1 (BioGRID) [PMID 30804502].
H4C13 interacts with SCAF1 (BioGRID) [PMID 30804502]; SCAF11 (BioGRID) [PMID 30804502]; SCAF4 (BioGRID) [PMID 30804502]; SCARA5 (BIND) [PMID 15765097]; SCD (BioGRID) [PMID 30804502]; SCHIP1 (BIND) [PMID 15688037]; SCML2 (BioGRID) [PMID 27248496, 30804502]; SDCBP (BioGRID) [PMID 30804502]; SEC22B (BioGRID) [PMID 30804502]; SEC23A (BioGRID) [PMID 22863883]; SEC24C (BioGRID) [PMID 27248496]; SEC61B (BioGRID) [PMID 30804502]; SEC63 (BIND) [PMID 15688035]; SEH1L (BioGRID) [PMID 30804502]; SENP2 (BioGRID) [PMID 29969578]; SENP3 (BioGRID) [PMID 30804502]; SEPTIN7 (BioGRID) [PMID 27248496]; SET (BioGRID) [PMID 11163245]; SETD1A (BioGRID) [PMID 27248496]; SETD2 (BioGRID) [PMID 30804502]; SETD7 (BioGRID) [PMID 11779497, 15525938]; SETDB1 (IntAct/BioGRID) [PMID 11959841, 32814053]; SETX (BioGRID) [PMID 30804502]; SF1 (BioGRID) [PMID 22863883, 30804502]; SF3A1 (BioGRID) [PMID 30804502].
H4C13 interacts with SF3A2 (BioGRID) [PMID 30804502]; SF3A3 (BioGRID) [PMID 30804502]; SF3B1 (BioGRID) [PMID 30804502]; SF3B2 (BioGRID) [PMID 30804502]; SF3B3 (IntAct/BioGRID) [PMID 24502978, 30804502]; SF3B4 (BioGRID) [PMID 30804502]; SF3B5 (BioGRID) [PMID 30804502]; SFMBT1 (IntAct/BioGRID) [PMID 17599839, 30804502]; SFPQ (BioGRID) [PMID 30804502]; SFSWAP (BioGRID) [PMID 30804502]; SGF29 (BioGRID) [PMID 30804502]; SGK1 (BIND) [PMID 15688035]; SHANK1 (IntAct/BioGRID) [PMID 30021884]; SHMT1 (BioGRID) [PMID 22863883]; SHPRH (IntAct/BioGRID) [PMID 28514442, 31434570, 33961781]; SHQ1 (BIND) [PMID 15688037]; SIAH1 (IntAct/BioGRID) [PMID 25416956]; SIN3A (BioGRID) [PMID 27248496, 30804502]; SIN3B (BioGRID) [PMID 30804502]; SINHCAF (BioGRID) [PMID 22865885, 30804502]; SIRT1 (BIND) [PMID 15469825]; SIRT2 (IntAct) [PMID 21081649]; SIRT3 (BioGRID) [PMID 31108370]; SIRT6 (BioGRID) [PMID 33961781, 34244565]; SIRT7 (BioGRID) [PMID 16618798, 30804502].
H4C13 interacts with SIX2 (BioGRID) [PMID 30804502]; SIX4 (BioGRID) [PMID 30804502]; SKI (BioGRID) [PMID 30804502]; SKIL (BioGRID) [PMID 30804502]; SKOR1 (IntAct) [PMID 24502978]; SKP1 (BioGRID) [PMID 27248496, 30804502]; SLC16A11 (IntAct) [PMID 28666119]; SLC25A3 (BioGRID) [PMID 30804502]; SLC25A4 (BioGRID) [PMID 30804502]; SLC25A5 (IntAct/BioGRID) [PMID 24502978, 30804502]; SLC25A6 (BioGRID) [PMID 30804502]; SLC27A2 (BioGRID) [PMID 30804502]; SLC27A4 (BioGRID) [PMID 30804502]; SLC37A1 (BIND) [PMID 15345777]; SLC7A5 (BioGRID) [PMID 30804502]; SLF1 (BioGRID) [PMID 30804502]; SLF2 (BioGRID) [PMID 30804502]; SLFN11 (BioGRID) [PMID 33536335]; SLFN5 (BioGRID) [PMID 30804502]; SLTM (BioGRID) [PMID 30804502]; SLX9 (BioGRID) [PMID 30804502]; SMAD4 (BioGRID) [PMID 30804502]; SMARCA4 (BioGRID) [PMID 17274598, 30804502]; SMARCA5 (IntAct/BioGRID) [PMID 11691835, 16917504, 27248496, 30804502]; SMARCB1 (IntAct/BioGRID) [PMID 27248496, 30804502, 31759698].
H4C13 interacts with SMARCC1 (BioGRID) [PMID 30804502]; SMARCD1 (BioGRID) [PMID 27248496]; SMARCE1 (BioGRID) [PMID 30804502]; SMC1A (BioGRID) [PMID 30804502]; SMC2 (BioGRID) [PMID 30804502]; SMC4 (BioGRID) [PMID 27248496]; SMCHD1 (BioGRID) [PMID 27248496, 30804502]; SMN1 (BioGRID) [PMID 19928837, 30804502]; SMN2 (BioGRID) [PMID 19928837, 30804502]; SMNDC1 (BioGRID) [PMID 30804502]; SMU1 (BioGRID) [PMID 30804502]; SMYD3 (IntAct/BioGRID) [PMID 24981860]; SNIP1 (BioGRID) [PMID 30804502]; SNRNP200 (BioGRID) [PMID 30804502]; SNRNP27 (BioGRID) [PMID 30804502]; SNRNP40 (BioGRID) [PMID 30804502, 37689310]; SNRNP70 (BioGRID) [PMID 30804502]; SNRPA (BioGRID) [PMID 30804502]; SNRPA1 (BioGRID) [PMID 30804502]; SNRPB2 (BioGRID) [PMID 30804502]; SNRPC (BioGRID) [PMID 30804502]; SNRPD1 (BioGRID) [PMID 30804502]; SNRPD2 (BioGRID) [PMID 30804502]; SNRPD3 (BioGRID) [PMID 27248496, 30804502]; SNRPE (BioGRID) [PMID 30804502].
H4C13 interacts with SNRPF (BIND/BioGRID) [PMID 15616580, 30804502]; SNRPG (BioGRID) [PMID 30804502]; SNRPN (BioGRID) [PMID 27248496, 30804502]; SNU13 (BioGRID) [PMID 30804502]; SNW1 (BioGRID) [PMID 30804502]; SNX3 (BIND) [PMID 15688035]; SOAT1 (BioGRID) [PMID 30804502]; SOAT2 (BIND) [PMID 15616580]; SOD1 (BIND) [PMID 15345777]; SON (BioGRID) [PMID 30804502]; SP1 (BIND/BioGRID) [PMID 15616580, 30804502]; SP110 (BioGRID) [PMID 30804502]; SP2 (BioGRID) [PMID 30804502]; SPCS2 (BioGRID) [PMID 30804502]; SPDL1 (BioGRID) [PMID 30258100]; SPEN (BioGRID) [PMID 30804502]; SPHK1 (IntAct) [PMID 24759103]; SPOP (BioGRID) [PMID 32905556]; SPRTN (BioGRID) [PMID 33567341]; SPTA1 (BioGRID) [PMID 30804502]; SPTAN1 (BioGRID) [PMID 27248496]; SPTBN1 (BioGRID) [PMID 27248496]; SPTY2D1 (BioGRID) [PMID 30804502, 33961781]; SQOR (BioGRID) [PMID 30804502]; SRBD1 (BioGRID) [PMID 30804502].
H4C13 interacts with SRC (BioGRID) [PMID 33961781]; SRCAP (IntAct/BioGRID) [PMID 24463511, 27248496, 30804502]; SREBF1 (BioGRID) [PMID 30804502]; SRFBP1 (BioGRID) [PMID 30804502]; SRP14 (BioGRID) [PMID 30804502]; SRP72 (BioGRID) [PMID 27248496]; SRP9 (BioGRID) [PMID 30804502]; SRPRA (BioGRID) [PMID 30804502]; SRPRB (BioGRID) [PMID 30804502]; SRRM1 (BioGRID) [PMID 30804502]; SRRM2 (BioGRID) [PMID 30804502]; SRRT (BioGRID) [PMID 30804502]; SRSF1 (BioGRID) [PMID 30804502]; SRSF10 (BioGRID) [PMID 30804502]; SRSF11 (BioGRID) [PMID 30804502]; SRSF2 (BioGRID) [PMID 30804502]; SRSF3 (BioGRID) [PMID 30804502]; SRSF4 (BioGRID) [PMID 30804502]; SRSF5 (BioGRID) [PMID 30804502]; SRSF6 (BioGRID) [PMID 30804502]; SRSF7 (BioGRID) [PMID 30804502]; SRSF8 (BioGRID) [PMID 30804502]; SRSF9 (BioGRID) [PMID 30804502]; SS18L2 (BioGRID) [PMID 30804502]; SSB (BioGRID) [PMID 27248496, 35831314].
H4C13 interacts with SSBP1 (IntAct/BioGRID) [PMID 22453275, 27248496]; SSR1 (BioGRID) [PMID 34079125]; SSR3 (BIND/BioGRID) [PMID 15688037, 30804502]; SSRP1 (IntAct/BioGRID) [PMID 21969370, 24463511, 28514442, 30804502, 33961781, 35271311 and 1 more]; STAG2 (BioGRID) [PMID 27248496, 30804502]; STAR (BIND) [PMID 15765097]; STAU1 (BioGRID) [PMID 30948266]; STEEP1 (BioGRID) [PMID 30804502]; STOM (BioGRID) [PMID 30804502]; STT3B (BioGRID) [PMID 30804502]; SUB1 (BioGRID) [PMID 30804502]; SUCO (IntAct/BioGRID) [PMID 30021884]; SUDS3 (BioGRID) [PMID 30804502]; SUMO1 (BioGRID) [PMID 30804502]; SUMO3 (BioGRID) [PMID 30804502]; SUN2 (BioGRID) [PMID 30804502]; SUPT16H (IntAct/BioGRID) [PMID 24463511, 27248496, 28514442, 30804502, 33961781, 35320725 and 1 more]; SUPT20H (BioGRID) [PMID 30804502]; SUPT3H (BioGRID) [PMID 30804502]; SUPT5H (BioGRID) [PMID 30804502]; SUPT6H (BioGRID) [PMID 30804502]; SUPT7L (BioGRID) [PMID 30804502]; SURF6 (BioGRID) [PMID 30804502]; SUZ12 (BioGRID) [PMID 24457600, 27248496, 30804502]; SVIL (IntAct/BioGRID) [PMID 30021884].
H4C13 interacts with SYDE2 (IntAct/BioGRID) [PMID 30021884]; SYF2 (BioGRID) [PMID 30804502]; SYMPK (BioGRID) [PMID 30804502]; SYNCRIP (BioGRID) [PMID 27248496, 30804502]; SYNE3 (BioGRID) [PMID 34079125]; SYNJ1 (BIND) [PMID 15345777]; TADA2A (BioGRID) [PMID 30804502]; TADA2B (BioGRID) [PMID 30804502]; TADA3 (BIND/BioGRID) [PMID 15688037, 30804502]; TAF1 (BioGRID) [PMID 14731392, 20393127, 27248496, 34056863]; TAF10 (BioGRID) [PMID 30804502]; TAF12 (DIP/BioGRID) [PMID 8598932, 30804502]; TAF15 (BioGRID) [PMID 8598932, 30804502]; TAF1A (BioGRID) [PMID 11163245, 15136563]; TAF1B (BioGRID) [PMID 15136563, 17179179]; TAF1C (BioGRID) [PMID 30804502]; TAF1L (BioGRID) [PMID 30804502]; TAF3 (BioGRID) [PMID 17884155]; TAF4 (BioGRID) [PMID 30804502]; TAF5 (BioGRID) [PMID 27248496, 30804502]; TAF5L (BioGRID) [PMID 30804502]; TAF6 (BioGRID) [PMID 27248496, 30804502]; TAF6L (BioGRID) [PMID 30804502]; TAF7 (BioGRID) [PMID 30804502]; TAF9 (DIP/BioGRID) [PMID 8598932, 30804502].
H4C13 interacts with TAF9B (BioGRID) [PMID 30804502]; TAPBP (BioGRID) [PMID 30804502]; TARDBP (BioGRID) [PMID 30804502]; TASOR (BioGRID) [PMID 30804502]; TBC1D1 (BIND) [PMID 15616580]; TBC1D10B (BioGRID) [PMID 27248496]; TBCD (IntAct/BioGRID) [PMID 30021884]; TBK1 (BioGRID) [PMID 37506885]; TBL1X (BIND/BioGRID) [PMID 12628926, 15601853, 30804502]; TBL1XR1 (BIND/BioGRID) [PMID 12628926, 30804502]; TBL2 (BioGRID) [PMID 30804502]; TBL3 (BioGRID) [PMID 30804502]; TBRG1 (BioGRID) [PMID 30804502]; TBX3 (BIND/BioGRID) [PMID 15616580, 30804502]; TBX5 (BioGRID) [PMID 35182466]; TCERG1 (BioGRID) [PMID 30804502]; TCF19 (BioGRID) [PMID 29042441]; TCF20 (BioGRID) [PMID 27248496, 30804502]; TCF3 (BioGRID) [PMID 30804502]; TCF7L2 (BioGRID) [PMID 30804502]; TCOF1 (BioGRID) [PMID 30804502]; TEAD1 (BioGRID) [PMID 30804502]; TEAD3 (BioGRID) [PMID 30804502]; TECR (BioGRID) [PMID 30804502]; TERF1 (BioGRID) [PMID 30804502].
H4C13 interacts with TERF2 (BioGRID) [PMID 30804502]; TERF2IP (IntAct/BioGRID) [PMID 21044950, 30804502]; TET3 (BioGRID) [PMID 30804502]; TEX101 (IntAct/BioGRID) [PMID 30097533]; TFAM (IntAct/BioGRID) [PMID 22453275, 30804502]; TFAP2A (BioGRID) [PMID 30804502]; TFAP2C (BioGRID) [PMID 30804502]; TFAP2D (BioGRID) [PMID 30804502]; TFAP4 (BioGRID) [PMID 30804502]; TFCP2 (BioGRID) [PMID 30804502, 31501420]; TFE3 (BioGRID) [PMID 30804502]; TFEB (BIND/BioGRID) [PMID 15688035, 30804502]; TFF1 (BIND) [PMID 15019994, 15345777]; TFIP11 (BioGRID) [PMID 30804502]; TFPT (BioGRID) [PMID 30804502]; TGFBR2 (BIND/IntAct) [PMID 15688037, 19088080]; TGOLN2 (BioGRID) [PMID 35696571]; THAP1 (BioGRID) [PMID 30804502]; THAP4 (BioGRID) [PMID 30804502]; THAP7 (BioGRID) [PMID 15561719]; THBS3 (BIND) [PMID 15765097]; THEM6 (BioGRID) [PMID 30804502]; THOC1 (BioGRID) [PMID 30804502]; THOC2 (BioGRID) [PMID 30804502]; THOC3 (BioGRID) [PMID 30804502].
H4C13 interacts with THOC5 (BioGRID) [PMID 30804502]; THOC6 (BioGRID) [PMID 30804502]; THOC7 (BioGRID) [PMID 30804502]; THRAP3 (BioGRID) [PMID 30804502]; TICRR (BioGRID) [PMID 30804502]; TIGD2 (BioGRID) [PMID 30804502]; TIGD5 (BioGRID) [PMID 30804502]; TIMM13 (BioGRID) [PMID 27248496, 30804502]; TIMM50 (BioGRID) [PMID 30804502]; TIMM8A (BioGRID) [PMID 30804502]; TIMM8B (BioGRID) [PMID 30804502]; TIMM9 (BioGRID) [PMID 30804502]; TINF2 (BioGRID) [PMID 30804502]; TJP1 (BioGRID) [PMID 27248496]; TKT (BioGRID) [PMID 27248496]; TLE1 (IntAct) [PMID 24596249]; TLE3 (BioGRID) [PMID 28689657]; TLX3 (BioGRID) [PMID 30804502]; TM4SF4 (BIND) [PMID 15688037]; TMA16 (BioGRID) [PMID 30804502]; TMEM109 (BioGRID) [PMID 30804502]; TMEM201 (BioGRID) [PMID 30804502]; TMEM209 (BioGRID) [PMID 30804502]; TMEM214 (BioGRID) [PMID 30804502]; TMEM237 (BioGRID) [PMID 30804502].
H4C13 interacts with TMEM33 (BioGRID) [PMID 30804502]; TMEM41B (BioGRID) [PMID 30804502]; TMEM50B (BIND) [PMID 15345777]; TMF1 (IntAct) [PMID 24502978]; TMOD1 (BioGRID) [PMID 33961781]; TMPO (BioGRID) [PMID 28902428, 30804502]; TMTC3 (BioGRID) [PMID 30804502]; TNF (BIND) [PMID 15688035]; TNFAIP3 (BIND) [PMID 15688035]; TNFRSF10B (BIND) [PMID 15765097]; TNFRSF1A (IntAct) [PMID 14743216]; TNPO2 (BioGRID) [PMID 27248496]; TOMM70 (IntAct) [PMID 36217030]; TONSL (IntAct/BioGRID) [PMID 27248496, 28514442, 30804502, 33961781]; TOP1 (BioGRID) [PMID 30804502]; TOP2A (BioGRID) [PMID 27248496, 30804502, 35271311]; TOP2B (BioGRID) [PMID 30804502]; TOP3A (BioGRID) [PMID 30804502]; TOPBP1 (BIND/BioGRID) [PMID 15688037, 24239288, 30804502]; TOR1AIP1 (BioGRID) [PMID 30804502]; TOX4 (BioGRID) [PMID 30804502]; TP53 (BioGRID) [PMID 32807901]; TP53BP1 (IntAct/DIP/BioGRID) [PMID 16415788, 17190600, 22373579, 23377543, 23760478, 25579814 and 4 more]; TP53INP1 (BIND) [PMID 15765097]; TPT1 (IntAct) [PMID 27607350].
H4C13 interacts with TPX2 (BioGRID) [PMID 30804502]; TRA2A (BioGRID) [PMID 30804502]; TRA2B (BioGRID) [PMID 30804502]; TRAM1 (BioGRID) [PMID 30804502]; TRERF1 (BIND) [PMID 15688035]; TREX1 (BIND/BioGRID) [PMID 15688037, 30804502]; TRIM23 (BioGRID) [PMID 35844135]; TRIM24 (IntAct/DIP/BioGRID) [PMID 21164480, 21531907, 31753913]; TRIM25 (IntAct) [PMID 22810585]; TRIM27 (BioGRID) [PMID 30804502]; TRIM28 (DIP/BioGRID) [PMID 21531907, 30804502, 32402252]; TRIM29 (BioGRID) [PMID 26095369, 26381412]; TRIM31 (BioGRID) [PMID 34650049]; TRIM33 (DIP) [PMID 21531907]; TRIM37 (BioGRID) [PMID 33194618]; TRIM55 (BIND) [PMID 15765097]; TRIM67 (BioGRID) [PMID 36215168]; TRIP12 (BioGRID) [PMID 27248496, 30804502]; TRIP4 (BioGRID) [PMID 27684187]; TRMT112 (BioGRID) [PMID 30804502]; TRRAP (IntAct/BioGRID) [PMID 24463511, 27248496, 30804502]; TSPYL1 (BioGRID) [PMID 27248496]; TSPYL5 (IntAct/BioGRID) [PMID 24981860, 35772497]; TTC1 (BioGRID) [PMID 22863883]; TTF1 (BioGRID) [PMID 30804502].
H4C13 interacts with TTF2 (BioGRID) [PMID 30804502]; TTN (BioGRID) [PMID 30804502]; TUBA1A (BioGRID) [PMID 30804502]; TUBA1C (BioGRID) [PMID 27248496, 35831314]; TUBA3C (IntAct/BioGRID) [PMID 28514442]; TUBA3D (IntAct) [PMID 28514442]; TUBB (BioGRID) [PMID 27248496]; TUBB2A (BioGRID) [PMID 30804502]; TUBB4B (BioGRID) [PMID 27248496, 30804502, 35831314]; TUBB8 (BioGRID) [PMID 30804502]; TUBG1 (BioGRID) [PMID 23443559, 27248496]; TWIST1 (IntAct) [PMID 21983900, 24525235]; U2AF1 (BioGRID) [PMID 27248496, 30804502]; U2AF2 (BioGRID) [PMID 27248496, 30804502]; U2SURP (BioGRID) [PMID 27248496, 30804502]; UBA1 (BioGRID) [PMID 27248496]; UBA52 (IntAct/BioGRID) [PMID 30021884]; UBB (BioGRID) [PMID 30021884]; UBC (BioGRID) [PMID 30021884]; UBE2I (BioGRID) [PMID 14578449, 30804502]; UBE2O (BioGRID) [PMID 36273042]; UBN1 (BioGRID) [PMID 30804502]; UBN2 (BioGRID) [PMID 30804502]; UBP1 (BioGRID) [PMID 30804502]; UBQLN1 (BioGRID) [PMID 27248496].
H4C13 interacts with UBQLN2 (BioGRID) [PMID 30442662]; UBQLN4 (BioGRID) [PMID 27248496, 30804502]; UBR7 (BioGRID) [PMID 30923315, 34786730]; UBTF (BioGRID) [PMID 30804502]; UCHL5 (BioGRID) [PMID 21800051, 30804502]; UFL1 (BioGRID) [PMID 32807901]; UHRF1 (BioGRID) [PMID 30804502]; UIMC1 (BioGRID) [PMID 30804502]; ULBP3 (BIND) [PMID 15688035]; UQCRH (BioGRID) [PMID 30804502]; URB1 (BIND/BioGRID) [PMID 15345777, 30804502]; URB1-AS1 (BIND) [PMID 15345777]; USF1 (BioGRID) [PMID 30804502]; USF2 (BioGRID) [PMID 30804502]; USF3 (IntAct/BioGRID) [PMID 30021884]; USP14 (BioGRID) [PMID 30425250]; USP15 (BioGRID) [PMID 31952546]; USP16 (BioGRID) [PMID 21090589]; USP18 (BioGRID) [PMID 29285303]; USP3 (BioGRID) [PMID 30804502]; USP36 (BioGRID) [PMID 30804502]; USP39 (BioGRID) [PMID 30804502]; USP42 (BioGRID) [PMID 30804502]; USP48 (BioGRID) [PMID 27248496, 33903120]; USP7 (BioGRID) [PMID 27248496, 30804502].
H4C13 interacts with UTP15 (IntAct/BioGRID) [PMID 30021884]; UTP18 (BioGRID) [PMID 30804502]; UTP20 (BioGRID) [PMID 30804502]; UTP4 (BioGRID) [PMID 30804502]; UTRN (BioGRID) [PMID 27248496]; VAMP5 (BioGRID) [PMID 30804502]; VAPA (BioGRID) [PMID 30804502, 35271311]; VAPB (BioGRID) [PMID 30804502]; VARS1 (BioGRID) [PMID 27248496]; VCAM1 (IntAct/BioGRID) [PMID 19738201, 22623428]; VCP (BioGRID) [PMID 35562734]; VCPIP1 (BioGRID) [PMID 30804502]; VEZF1 (BioGRID) [PMID 30804502]; VHL (BIND/BioGRID) [PMID 15688037, 22234250, 30804502]; VIM (BioGRID) [PMID 27248496, 30804502]; VIRMA (BioGRID) [PMID 29507755]; VKORC1 (BioGRID) [PMID 30804502]; VPS72 (IntAct/BioGRID) [PMID 24463511, 30804502]; VRK1 (BioGRID) [PMID 28927264]; VRK2 (BioGRID) [PMID 30804502]; VRK3 (BioGRID) [PMID 28927264, 30804502]; VWF (IntAct/BioGRID) [PMID 30021884]; WAC (BioGRID) [PMID 30804502]; WBP2 (BioGRID) [PMID 27578003]; WDR18 (BioGRID) [PMID 30804502].
H4C13 interacts with WDR19 (BIND) [PMID 15616580]; WDR3 (BioGRID) [PMID 30804502]; WDR33 (BioGRID) [PMID 30804502]; WDR36 (BioGRID) [PMID 30804502]; WDR4 (IntAct/DIP/BioGRID) [PMID 26751069]; WDR43 (BioGRID) [PMID 30804502]; WDR5 (BioGRID) [PMID 24360965, 30804502, 33022573]; WDR75 (BioGRID) [PMID 30804502]; WDR76 (BioGRID) [PMID 27248496, 30804502, 31353912]; WDR77 (IntAct/DIP) [PMID 20951943, 23071334, 26912361]; WDR82 (BioGRID) [PMID 27248496, 30804502]; WDR89 (BioGRID) [PMID 30804502]; WIZ (BioGRID) [PMID 27248496, 30804502, 33961781]; WNK1 (BIND) [PMID 15616580]; WRN (BioGRID) [PMID 30804502]; WRNIP1 (BIND) [PMID 15688035]; WTAP (IntAct/BioGRID) [PMID 29507755, 30804502]; WWP1 (BioGRID) [PMID 35264565]; WWP2 (BioGRID) [PMID 25071155, 31048545]; WWTR1 (BioGRID) [PMID 30804502]; XAB2 (BioGRID) [PMID 30804502]; XPC (IntAct/BioGRID) [PMID 27248496, 28514442, 30804502, 33961781]; XPO1 (BioGRID) [PMID 27248496]; XPO7 (BioGRID) [PMID 22863883]; XRCC1 (BioGRID) [PMID 30804502].
H4C13 interacts with XRCC4 (BioGRID) [PMID 35831314]; XRCC5 (IntAct/BioGRID) [PMID 24463511, 27248496, 30804502]; XRCC6 (IntAct/BioGRID) [PMID 24463511, 27248496, 30804502]; XRN2 (BioGRID) [PMID 30804502]; YAF2 (BioGRID) [PMID 30804502]; YAP1 (BioGRID) [PMID 27684187, 30804502, 31501420]; YARS1 (BioGRID) [PMID 27248496]; YBX1 (BioGRID) [PMID 27248496]; YBX3 (BioGRID) [PMID 35831314]; YEATS2 (BioGRID) [PMID 30804502]; YEATS4 (BioGRID) [PMID 30804502]; YIPF5 (BioGRID) [PMID 30804502]; YLPM1 (BioGRID) [PMID 30804502]; YTHDC1 (BioGRID) [PMID 30804502]; YWHAB (BioGRID) [PMID 27248496]; YWHAE (BioGRID) [PMID 19766566, 20462248]; YWHAG (IntAct) [PMID 32814053]; YWHAQ (BioGRID) [PMID 15161933, 20618440, 27248496]; YWHAZ (IntAct/BioGRID) [PMID 15161933, 19766566, 20618440, 27248496]; YY1 (IntAct/BioGRID) [PMID 30021884, 30804502]; ZBED4 (BioGRID) [PMID 30804502]; ZBTB14 (BioGRID) [PMID 30804502]; ZBTB17 (BioGRID) [PMID 30804502]; ZBTB20 (BioGRID) [PMID 30804502]; ZBTB39 (BioGRID) [PMID 30804502].
H4C13 interacts with ZBTB44 (BioGRID) [PMID 30804502]; ZBTB7A (BioGRID) [PMID 30804502]; ZBTB7B (BioGRID) [PMID 30804502]; ZC3H11A (BioGRID) [PMID 30804502]; ZC3H13 (BioGRID) [PMID 30804502]; ZC3H14 (BioGRID) [PMID 30804502]; ZC3H18 (IntAct/BioGRID) [PMID 29298432, 30804502]; ZC3H8 (BioGRID) [PMID 30804502]; ZC3HAV1 (BioGRID) [PMID 30804502]; ZCCHC7 (BioGRID) [PMID 30804502]; ZCCHC8 (BioGRID) [PMID 30804502]; ZFAT (BIND) [PMID 15765097]; ZFC3H1 (BioGRID) [PMID 30804502]; ZFP64 (BioGRID) [PMID 30804502]; ZFR (BioGRID) [PMID 27248496, 30804502]; ZFX (BioGRID) [PMID 30804502]; ZIC5 (BioGRID) [PMID 30804502]; ZKSCAN8 (BioGRID) [PMID 30804502]; ZMYM2 (BioGRID) [PMID 27248496, 30804502]; ZMYM3 (BioGRID) [PMID 27248496, 30804502]; ZMYM4 (BioGRID) [PMID 30804502]; ZMYND11 (BioGRID) [PMID 25593309, 35705031]; ZMYND8 (BioGRID) [PMID 25593309, 26655721, 27248496, 30804502, 31753913]; ZNF106 (BioGRID) [PMID 30804502]; ZNF146 (BioGRID) [PMID 30804502].
H4C13 interacts with ZNF148 (BioGRID) [PMID 30804502]; ZNF205 (BioGRID) [PMID 30804502]; ZNF219 (BioGRID) [PMID 30804502]; ZNF221 (BioGRID) [PMID 30804502]; ZNF276 (BioGRID) [PMID 30804502]; ZNF281 (BioGRID) [PMID 30804502]; ZNF318 (BioGRID) [PMID 30804502]; ZNF319 (BioGRID) [PMID 30804502]; ZNF326 (BioGRID) [PMID 30804502]; ZNF330 (BioGRID) [PMID 34079125]; ZNF395 (BioGRID) [PMID 30804502]; ZNF48 (BioGRID) [PMID 30804502]; ZNF512B (BioGRID) [PMID 30804502, 33961781]; ZNF598 (BioGRID) [PMID 28685749]; ZNF609 (BioGRID) [PMID 30804502]; ZNF629 (BioGRID) [PMID 30804502]; ZNF638 (BioGRID) [PMID 30804502]; ZNF644 (BioGRID) [PMID 30804502]; ZNF668 (BioGRID) [PMID 30804502]; ZNF687 (BioGRID) [PMID 30804502]; ZNF727 (BioGRID) [PMID 29104064]; ZNF740 (BioGRID) [PMID 30804502]; ZNF768 (BioGRID) [PMID 30804502]; ZNF845 (BioGRID) [PMID 30804502]; ZNHIT1 (BioGRID) [PMID 30804502].
H4C13 interacts with ZRANB1 (BioGRID) [PMID 35944360]; ZSCAN21 (BioGRID) [PMID 30804502]; ZSCAN29 (BioGRID) [PMID 30804502]; ZSCAN30 (BioGRID) [PMID 30804502]; ZSCAN5A (BioGRID) [PMID 30804502]; ZYX (BioGRID) [PMID 22863883]; ZZZ3 (BioGRID) [PMID 30804502].
H4C13 is affected by double-stranded DNA (IntAct) [PMID 14681455, 20498094, 21812398, 24311584, 26694698]; double-stranded DNA fragment (IntAct) [PMID 14681455, 18097444, 23324462].
H4C13 is in a complex with ASF1A (CORUM) [PMID 14718166, 22407294]; ASF1B (CORUM) [PMID 14718166]; CALM1 (CORUM) [PMID 16522924]; CALM2 (CORUM) [PMID 16522924]; CALM3 (CORUM) [PMID 16522924]; CALR (CORUM) [PMID 16522924]; CDAN1 (CORUM) [PMID 22407294]; CENPA (IntAct/CORUM) [PMID 14681455, 18097444, 21478274, 23324462, 27499292]; CENPB (CORUM) [PMID 27499292]; CENPC (CORUM) [PMID 27499292]; CENPH (CORUM) [PMID 27499292]; CENPI (CORUM) [PMID 27499292]; CENPL (CORUM) [PMID 27499292]; CENPN (CORUM) [PMID 27499292]; CENPT (CORUM) [PMID 27499292]; CHAF1A (CORUM) [PMID 14718166]; CHAF1B (CORUM) [PMID 14718166]; CREBBP (CORUM) [PMID 15607978]; DNTT (CORUM) [PMID 12786946]; DNTTIP2 (CORUM) [PMID 12786946]; EIF3L (CORUM) [PMID 16522924]; H2AC1 (CORUM) [PMID 27499292]; H2AC20 (CORUM) [PMID 12786946]; H2AC4 (IntAct) [PMID 14681455, 18097444, 20498094, 21812398, 23324462, 26694698]; H2AC8 (IntAct) [PMID 14681455, 18097444, 20498094, 21812398, 23324462, 26694698].
H4C13 is in a complex with H2AX (CORUM) [PMID 16522924]; H2AZ1 (IntAct) [PMID 14681455, 24311584]; H2AZ2 (IntAct) [PMID 14681455, 24311584]; H2BC11 (IntAct) [PMID 14681455, 18097444, 20498094, 21812398, 23324462, 24311584 and 1 more]; H2BC14 (CORUM) [PMID 16522924]; H2BC21 (CORUM) [PMID 12786946]; H2BC26 (CORUM) [PMID 16522924]; H2BC3 (CORUM) [PMID 16522924, 27499292]; H3-3A (CORUM) [PMID 14718166]; H3-3B (CORUM) [PMID 14718166]; H3-4 (IntAct) [PMID 14681455, 20498094]; H3C1 (IntAct/CORUM) [PMID 12786946, 14681455, 14718166, 15607978, 21812398, 22407294 and 2 more]; H3C10 (IntAct/CORUM) [PMID 12786946, 14681455, 14718166, 15607978, 21812398, 22407294 and 2 more]; H3C11 (IntAct/CORUM) [PMID 12786946, 14681455, 14718166, 15607978, 21812398, 22407294 and 2 more]; H3C12 (IntAct/CORUM) [PMID 12786946, 14681455, 14718166, 15607978, 21812398, 22407294 and 2 more]; H3C13 (IntAct) [PMID 14681455, 26694698]; H3C14 (IntAct) [PMID 14681455, 26694698]; H3C15 (IntAct) [PMID 14681455, 26694698]; H3C2 (IntAct/CORUM) [PMID 12786946, 14681455, 14718166, 15607978, 21812398, 22407294 and 2 more]; H3C3 (IntAct/CORUM) [PMID 12786946, 14681455, 14718166, 15607978, 21812398, 22407294 and 2 more]; H3C4 (IntAct/CORUM) [PMID 12786946, 14681455, 14718166, 15607978, 21812398, 22407294 and 2 more]; H3C6 (IntAct/CORUM) [PMID 12786946, 14681455, 14718166, 15607978, 21812398, 22407294 and 2 more]; H3C7 (IntAct/CORUM) [PMID 12786946, 14681455, 14718166, 15607978, 21812398, 22407294 and 2 more]; H3C8 (IntAct/CORUM) [PMID 12786946, 14681455, 14718166, 15607978, 21812398, 22407294 and 2 more]; HAT1 (CORUM) [PMID 14718166].
H4C13 is in a complex with HES1 (CORUM) [PMID 15607978]; HIRA (CORUM) [PMID 14718166]; HJURP (CORUM) [PMID 21478274, 27499292]; HNRNPR (CORUM) [PMID 16522924]; HSPA5 (CORUM) [PMID 16522924]; IPO4 (CORUM) [PMID 14718166, 22407294]; KAT2B (CORUM) [PMID 15607978]; MCM2 (CORUM) [PMID 26186914]; NASP (CORUM) [PMID 14718166]; NONO (CORUM) [PMID 15607978]; NPM1 (CORUM) [PMID 16522924]; PABPC1 (CORUM) [PMID 16522924]; PARP1 (CORUM) [PMID 15607978]; POLR2A (CORUM) [PMID 15607978]; PTCD3 (CORUM) [PMID 16522924]; RBBP4 (CORUM) [PMID 14718166]; RSF1 (CORUM) [PMID 27499292]; SRC (CORUM) [PMID 15607978]; SRSF1 (CORUM) [PMID 26186914]; SSB (CORUM) [PMID 16522924]; SSRP1 (CORUM) [PMID 16522924, 27499292]; SUPT16H (CORUM) [PMID 16522924, 27499292]; YBX3 (CORUM) [PMID 16522924].